Set: jejunum
Species: Homo sapiens
Database: Harmonizome dataset TISSUES Text-mining Tissue Protein Expression Evidence Scores
Description: The section of the small intestine that comprises the first two fifths beyond the duodenum and that is larger, thicker-walled, and more vascular and has more circular folds than the ileum. (BRENDA Tissue and Enzyme Source Ontology, BTO_0000657)
Set type: tissue
Association: protein-tissue associations from automated text-mining of biomedical literature
Measurement: association by text-mining

Genes (585):
LCT, CD79A, MLN, SI, GAST, GCG, CCK, ALPL, ALPG, ALPP, PYY, SLC2A2, ANPEP, SST, INS, GIP, ALB, NTS, TREH, LAP3, TAC1, VIP, CSN1S1, ABCB1, PPY,
ALPI, NPC1L1, SLC60A2, CYP3A4, SLC15A1, ODC1, ABCG8, HTR3A, ABCC2, SLC2A5, IGF1, MUC2, DNAH8, DPP4, MPO, ABCC3, ABCG5, KLHL27, MGAM, GOT2, GHRL, CFTR, SLC34A2, TMPRSS15, IGHV1-2,
GRP, CD4, GLP2R, GGH, TAP1, OCLN, PNLIP, UGT1A8, SLC35A2, UGT1A10, UGT1A9, RBP1, UGT1A7, UGT1A1, UGT1A5, UGT1A3, GLS2, GGT1, GLS, RBP2, GANC, CBLIF, ABCG2, CCKAR, GANAB,
KNG1, UGT1A4, SLC5A1, CALCA, MUC3A, LPA, NPY, SLC5A11, NF1, APOB, ENPEP, SLC3A1, B3GAT2, GSG1, SLC39A4, SLC30A1, PCNA, GAL, CHRFAM7A, SLC26A6, SLC10A2, IL6, TF, CLDN1, SOD2,
ENO2, CLDN7, CDX2, GUCY2C, KIT, FABP6, LEP, SLC1A5, TNF, GLB1, ACP3, LYZ, S100G, TAS2R1, REG3A, AMY2A, RAB3D, FOS, CLDN4, HRH3, LEAP2, UGT1A6, TLR4, IL1B, MLNR,
HSD11B2, CHGA, NPS, AADAC, AQP10, SLC16A1, CALB1, NHERF2, UGT2B7, NPEPPS, IGF2-AS, GPX2, VDR, ABCC4, SULT1A4, SLC26A3, SULT1A1, ATP12A, ATP4A, SLC5A2, PPIG, CD36, CES1, TFF3, IGFBP3,
DNTT, SLC7A9, CASP3, ACE, TJP1, APOA1, GPX1, APOA4, NHERF1, STOM, LPGAT1, MTTP, C1QTNF5, PPARA, ACHE, CMA1, TRPV6, CAT, HMGCR, TAS2R7, CLDN15, BAX, RDH11, FTL, GUCA2B,
MLX, ACTB, FTH1, SCARB1, TAS2R9, CD34, CLDN3, PFKM, NPR1, KLHL23, ACTG1, TACR1, AQP8, RNASEH2A, HSPA4, GPX5, GSTM2, CHAF1B, IFITM1, GPX4, NAALADL1, ZSCAN9, SLC11A2, SLC27A4, TACR2,
GSTA3, PTH, PDZK1, CDX1, GSTA1, BCHE, ABCA1, GPR39, GATA4, SLC30A4, TRPV5, BBS2, NR1H4, SLC5A12, PDGFRA, ITLN2, SLFN12, SLCO2B1, SLC15A3, GSTA2, GGT6, TRPV1, SLC1A1, UGT2B15, SLC30A5,
TAS2R3, GGTLC1, PRSS58, GAA, TACR3, SOBP, TTR, FGF7, GGT5, G6PC1, GGT7, LTF, GSTA4, B3GNT4, NT5E, RIN2, CRIP1, TAS2R13, UGT2B4, OTC, POF1B, FABP2, MUC5B, PNMA2, MUC4,
TLR2, SYP, ADGRG4, MUC13, COASY, TGM2, MTOR, GSTO2, ICAM1, SLC46A1, KHK, TAS1R2, SLC15A4, RRAGA, NR1I3, PIGR, H2AC15, CRP, H2AC13, SLC9A3, PDYN, NPPA, GUSB, GAPDH, FCGRT,
CCKBR, CALB2, SDF4, EPGN, SREBF2, IGFBP5, HSD17B6, H2AC16, XDH, MME, FOLH1, SGK3, ITLN1, MUC20, MDH1, IL10, SLC28A1, PGLYRP1, C19orf48P, CCL25, FAM3D, FGD1, DECR1, ACP6, BTC,
RBBP9, TRAC, EME1, GSAP, ADA, ELAVL3, STC1, MRPS7, ERN2, CD68, SLC28A2, COMT, RPL4, NCAM1, GOT1, CDH17, SLC6A19, PTBP2, SLC16A13, PTGS2, HDC, SEMA4B, SORBS2, JUN, SLC5A4,
MDH2, TLR10, CD5, TP53, MYO5A, TLR6, PER2, FOLH1B, POMC, CALM2, CALM3, PCSK1, SULT1A3, CALM1, DEFA5, TAS2R10, AKT1, APC, TAS2R30, ZG16, UBXN1, RNASE3, GSR, NMU, GAL3ST4,
HK1, GAL3ST3, SLC22A8, CARTPT, TGFB1, SYCE1, F2, KNL1, PPARG, CDKL3, NR1I2, TFF2, GDE1, GHSR, REG1A, SLC7A10, TSPO, FAM3C, IGLV1-36, GNAT3, UGT2B11, SMUG1, PCLAF, SLC6A20, SCARB2,
RAB2B, CTSD, COMMD5, TUBE1, COX7B, DNAJC3, NOS3, ITGA2, CRIPT, MEP1B, PCYOX1, TAS2R16, MTMR6, MEP1A, SULT1A2, CYP1A1, PTPRC, IL17D, TLR9, GCK, SLC7A1, SULT1E1, FADS1, CD1B, RXRA,
PKLR, UGT2B10, CD163, GLP1R, MKI67, MTG1, GIPC3, F2RL1, CDKL2, MYLK, ATP5F1D, TERF2, KMT2A, IL2, PID1, CTSC, CALR, SLC51A, HRH2, ANO1, PRNP, ITGAE, CABP2, MOGAT3, GPR65,
CMBL, HMGCS1, GHR, AKIRIN2, TH, SDHA, HNF1A, VWCE, SLC5A6, SEMA6C, WDR72, MOSPD3, GLUL, SREBF1, KCNIP4, STX2, TRPA1, GGCT, HMGCS2, SGK1, VIPR2, HMOX2, REXO2, PKM, NOS2,
CCR5, SLC19A1, OMG, SLC2A1, PRKG1, HDAC11, CTRL, HMOX1, AQP3, NR3C1, H3-7, SLC43A1, NSA2, HSPD1, CCL11, B3GNT3, STAT6, H3-3A, H3-3B, ADM, IL1A, GGT2P, TEF, MSI1, OR51E1,
CEL, PLA2G4C, SNN, RP9, KLF15, PC, APOC3, DPEP3, CLCN4, SLC22A1, CSHL1, TBCC, PTGDS, ABCC1, RPLP2, SOCS2, PITRM1, PSENEN, NAPRT, GPR119, RPL37, RFX6, CAMP, ADH1B, KRT18,
DPEP2, HNMT, HAND2, HRAS, KRT20, CTSS, ZNF135, SULT1C2, IGSF5, TFF1, MED15, LDHAL6A, TRPC7, CD44, SPRR2A, RETNLB, ST3GAL4, MS4A3, ALDH4A1, CCL20, MOGAT2, GAL3ST1, MOGAT1, SLC6A7, AKR7A2,
STING1, SLC3A2, DCLK1, ADRA2C, AGR2, MAVS, LVRN, H1-10, LPAR5, NDUFA9, MIP, GKN1, ARG2, DDC, KLK4, ISG15, NFKBIB, MIF, CCL13, RETN, SLC9A2, SLC9A9, CD99, ADRA2A, DSG1,
TPM3, SLC9A5, SLC9A6, JAG2, SULT2A1, HSPA1A, LGR5, DYNLRB1, GIPR, PNN, PMP2, GNPAT, ADSL, JUP, TYMS, SLC25A20, RIGI, LDHAL6B, DPP7, MED28, RNPEP, MAP3K11, CDH3, SLC30A2, ACE2,
TSLP, APOA2, SCTR, HSD11B1, ABHD14A, ALDH3A1, SPP1, FAH, MUC16, HSPA1B
